Set: GOBP_PEPTIDYL_TYROSINE_PHOSPHORYLATION
Species: Mus musculus
Database: MSigDB 2026.2.Mm, GO biological process
Description: peptidyl-tyrosine phosphorylation
Exact source: GO:0018108

Members (221):
Srms, Jak1, Ltk, Flt4, Hbegf, Cnot7, Areg, Clk3, Il12a, Parp9, Cadm4, Ptpn4, Kit, Pibf1, Ptpn22, Vegfa, Dmtn, Itgb1, Igf1, Ptprz1, Egfr, Tmem102, Blk, Cd3e, Osm,
Abi2, Chmp6, Mapk3, Cass4, Tek, Musk, Prl3d1, Il18, Socs4, Angpt4, Arhgef2, Adipoq, Pdgfrb, Cd80, Erbb4, Ggnbp2, Cntn1, Il6, Srcin1, Ptk2, Ptk6, Pdgfc, Kitl, Jak2, Epha3,
Itgb2l, Ephb2, Il5, Ttk, Hnf4a, Vegfb, Il22, Hck, Ncl, Thbs4, Hrg, Il13ra1, Fgfr1, Pdgfb, Epha7, Clk2, Icam1, Ighe, Yes1, Clk4, Il13, Reln, Arl2bp, Ifnar1, Cav1,
Hk1, Syk, Ptpn2, Src, Iqgap1, Cd24a, Ptpn1, Igf1r, Ighm, Wee1, Map2k2, Adnp, Il7, Abi1, Fgr, Zfp592, Ptprc, Agtr1a, Sfrp1, Il15, Btk, Gp6, Ddr1, Fgf10, Abi3,
Fgf8, Ins2, Lrrk1, Zfyve28, Vegfc, Arrb2, Lilra5, Il9, Ehd4, Htr2a, Fgfr4, Rap2b, Jak3, Samsn1, Mlst8, Tgfa, Il11, Clk1, Socs5, Tspan9, Pdgfd, Tnk2, Cck, Ripk2, Ptk2b,
Bank1, Alk, Pdgfa, Ghr, Pkdcc, Cd4, Il31ra, Angpt1, Sh2d1b2, Lyn, Nrg1, Prlr, Plpp3, Il22ra2, Zap70, Clec7a, Isl1, Kdr, Nod2, Lif, Fgf7, Fgfr2, Socs1, Tnfrsf18, Nedd9,
Ddr2, Traf3ip1, Tnfsf18, Stat5a, Dvl2, Tlr4, Insr, Abl1, Aatk, Vps25, Errfi1, Il4ra, Il3, Zgpat, Tsg101, Zzef1, Unc119, Fyn, Il4, Gprc5a, Itgb3, Il21, Efemp1, Parp14, Pecam1,
Pdgfra, Fgfr3, Prkce, Hsph1, Pdcl3, Dok7, Gusb, Ntrk1, Fcer1a, Prkca, Egf, Il12rb2, Pxn, Fer, Cspg4, Ctf1, Cntf, Il9r, Hes1, Rap2c, Csf1r, Lck, Itgb2, Il12rb1, Ptpn6,
Rictor, Erbb2, Sfrp2, Ppp2r5b, Tnfrsf14, Ctnnd1, Dyrk2, Lonp1, Ros1, Dyrk1a, Abl2, Il2, Hpx, Fes, Wnt3a, Mtor, Flt1, Sh2d1b1, Dyrk3, Ifng, Spink1
